Gene set: PMC8353400-mmc6.xlsx-Differential Peaks Down-SYMBOL
Species: Homo sapiens
Database: Enrichr library Rummagene signatures
Study: PMC8353400
Set type: gene sets mined from supplementary tables of open-access papers
Resource: https://rummagene.com/

Labelled down (304):
ABCA12, ABHD13, ABHD2, ABI3BP, ACACB, ADAMTS17, ADAMTS9, ADARB2, ADCY1, ADGRL3, AEBP2, AIM2, AKAP6, ALDH1A2, ALDOB, AMOTL1, ANKRD31, ANKRD55, ARFGAP2, ARHGAP12, ARHGAP26, ARHGEF3, ARL11, ARMC3, ASPH,
ATXN10, AUTS2, BLOC1S3, BRINP1, BTRC, BUB1B-PAK6, CAMTA1, CAPN13, CCDC190, CCDC39, CCNG2, CDCA7L, CDH1, CDH2, CDKAL1, CDKN3, CDON, CHRM3, CLEC1A, CMIP, CNTN5, COG6, COL24A1, COL4A3, COMMD1,
CRACD, CRIM1, CSNK1G3, CSTA, CTBS, CTTNBP2, CTXN3, CWC22, CWC27, CYB5B, CYP2R1, DAW1, DDX10, DGKZ, DISC1, DMAC1, DMRT2, DMRTA1, DOCK2, DOCK9, DTHD1, DYNLRB2, EDIL3, EFCAB7, EFNA5,
EHD3, EMCN, ENAH, EPS8L2, ERAP1, ERC1, ERC2, EREG, ETV6, F11, FAM193A, FAM241B, FAM50B, FAT1, FAT3, FBN2, FBXL17, FBXL7, FBXW7, FHIT, FIGN, FOXJ3, FOXP1, FRY, FSHR,
FZD2, GALNT2, GAS1, GFI1, GRID2, GRXCR2, GSG1, HACE1, HIPK2, HPGD, HYDIN, IGF2BP2, INPP4B, INSYN2B, IQCJ-SCHIP1, ITLN1, ITLN2, ITPR1, ITPR2, ITSN2, JADE1, JARID2, KANK1, KAT2B, KCNA2,
KCNIP1, KCNMB2, KCTD8, KIAA1549L, LDB2, LEF1, LGALS8, LHFPL2, LHFPL3, LNPEP, LRRC28, LRRC8B, MAP3K4, MAP3K7, MAP3K7CL, MAP4K4, MAPKAP1, MBIP, MCM10, MEIS2, MERTK, MGAT4C, MGST2, MLLT3, MMADHC,
MR1, MTAP, MTHFD2L, MTMR12, MTRR, MTUS2, MYO1B, NCK1, NCOA2, NDUFAF5, NEDD4L, NELL2, NEUROD4, NFATC1, NMNAT2, NPY, NR5A2, NRG3, NRXN1, NRXN3, ODAD2, OLA1, OPCML, OPTN, OR6K2,
OXR1, PAK6, PCED1B, PCP4, PDE11A, PDE4D, PDGFC, PDLIM5, PDZRN3, PHF14, PLA2G4D, PLAGL1, PLD5, PLEKHG3, POC1A, PP2D1, PPFIBP1, PPM1M, PPP2R2A, PPP3CA, PRDM5, PRELID2, PRICKLE2, PRKCE, PRKCH,
PTHLH, PTK2, PTPN13, PTPRZ1, PXYLP1, QKI, QSER1, QTMAN, RAB3GAP2, RARB, RBBP8, RBFOX3, RBM17, RESF1, RFPL4B, RMDN2, RND3, RNF150, RNLS, ROBO1, ROBO2, RPS6KA2, RRAGD, RREB1, SASH1,
SBSPON, SCAI, SCAPER, SCML4, SDK1, SEC61G, SERINC5, SERPINA11, SERPINE2, SETD3, SFXN1, SHB, SLC22A13, SLC22A16, SLC27A2, SLC27A6, SLC6A12, SLC7A1, SLC7A2, SMAD6, SNCA, SOX6, SPAG17, SPATS2L, SPOPL,
SPRY1, SPTBN2, SRPK2, SSTR4, ST14, STN1, STXBP4, SULF1, SUSD4, SYNE2, TANK, TBC1D9, TENM2, TEX44, TFAP2B, TFB1M, TGFBR3, TIFAB, TLR3, TMEM106B, TMEM229B, TMEM64, TMTC2, TNIK, TOMM5,
TP63, TRAM1L1, TRAPPC9, TRIM71, TRMT5, TRPM3, TSPAN8, TTLL4, TWSG1, UGT1A6, ULK2, UNC13C, UTP20, VLDLR, VSIR, WWOX, XRRA1, YAP1, YTHDF2, ZDHHC3, ZFAND3, ZFHX3, ZMYND11, ZNF287, ZNF407,
ZNF608, ZNF654, ZSWIM5, ZWINT
